Set: Anteverted Nostril
Species: Homo sapiens
Database: Harmonizome dataset DisGeNET Gene-Phenotype Associations
Link: https://www.disgenet.org/browser/0/1/0/C1840077
Set type: phenotype
Association: gene-phenotype associations curated from genetic association studies
Measurement: genetic association by data aggregation from genome-wide association and other genetic association studies

Genes (405):
ABCA4, ABCC8, ABCC9, ACSL4, ACTB, ACTG2, ADAMTS3, ADAMTSL2, ADGRG6, ADSL, AGA, AGBL5, AHI1, AHR, AIFM1, AIMP2, AKT1, ALG13, ALX4, AMMECR1, ANKRD11, ANTXR1, ANTXR2, APC2, ARHGEF18,
ARID1A, ARID2, ARL13B, ARL2BP, ARL3, ARL6, ARMC9, ARX, ATIC, ATP6V0A2, ATRX, AUTS2, B3GLCT, B9D1, BBS2, BEST1, BLTP1, BMP2, BRAF, BRCA1, BUB1B, CA4, CAMTA1, CANT1, CASK,
CC2D2A, CCDC8, CD96, CDH11, CDHR1, CDK13, CDKL5, CDON, CEP104, CEP120, CEP290, CEP41, CERKL, CERT1, CFAP418, CHN1, CLCF1, CLRN1, CNGA1, CNGB1, CNTNAP1, COG1, COL11A1, COL11A2, COL1A1,
COL25A1, COL2A1, CPLANE1, CRB1, CRIPT, CRIPTO, CRLF1, CRX, CSNK2A1, CSPP1, CTNNB1, CUL7, DDX3X, DEAF1, DHCR24, DHCR7, DHDDS, DHX38, DIS3L2, DISP1, DLL1, DLL3, DNMT3B, DOCK3, DVL1,
DVL3, DYNC1I2, EBF3, ECEL1, EFTUD2, EHMT1, ERF, EXT1, EXT2, EYA1, EYS, FAM161A, FAM20C, FBN1, FGD1, FGF3, FGF8, FGFR1, FGFR2, FGFR3, FH, FIG4, FLI1, FLII, FOXH1,
FRMD4A, FSCN2, FTO, FZD2, GAS1, GBA1, GCK, GJA1, GJB2, GLI2, GLI3, GMNN, GNAO1, GNPAT, GNPTAB, GNS, GPAA1, GPC3, GPC4, GPC6, GUCA1B, H3-3A, HDAC4, HDAC8, HECW2,
HES7, HGSNAT, HIC1, HRAS, HYLS1, IDH3A, IDH3B, IDUA, IER3IP1, IFT122, IFT140, IFT172, IFT43, IFT52, IFT88, IMPDH1, IMPG2, INPP5E, INPPL1, INS, IQSEC2, IRX5, KATNIP, KCNA1, KCNE5,
KCNJ11, KCNJ8, KCTD7, KDM1A, KIAA0586, KIAA0753, KIAA1549, KIF11, KIF15, KIF1A, KIF22, KIZ, KLHL15, KLHL7, KMT2A, KRAS, LFNG, LONP1, LRAT, LRPPRC, LTBP3, MAB21L1, MAFB, MAK, MAN1B1,
MAP2K1, MAP2K2, MAP3K7, MAPK8IP3, MARS2, MEF2C, MEGF8, MERTK, MESP2, MID1, MITF, MKS1, MTOR, MYCN, MYMK, NEK2, NEUROD2, NEXMIF, NFIA, NFIB, NFIX, NGLY1, NIPBL, NODAL, NOTCH2,
NPHP1, NR2E3, NRL, NSD1, NXN, OBSL1, OCLN, OFD1, PAFAH1B1, PAH, PAK3, PAM16, PARS2, PAX1, PBX1, PCARE, PDE4D, PDE6A, PDE6B, PDE6G, PDHA1, PDX1, PEX1, PEX10, PEX11B,
PEX12, PEX13, PEX14, PEX16, PEX19, PEX2, PEX26, PEX3, PEX5, PEX6, PHIP, PIBF1, PIEZO2, PIGA, PIGN, PIGP, PIGQ, PIGT, PIGY, PLK4, PLOD3, PMM2, PNKP, POGZ, POLR3A,
POMGNT1, POU1F1, PPM1D, PPP1CB, PPP2R1A, PRCD, PRKAR1A, PROM1, PRPF3, PRPF31, PRPF4, PRPF6, PRPF8, PRPH2, PTCH1, PTEN, PTH1R, PYCR2, RAB18, RAB3GAP1, RAB3GAP2, RAC1, RAD21, RAF1, RAI1,
RBM10, RBM8A, RBP3, RDH12, REEP6, RGR, RHO, RIPPLY2, RLBP1, RNF125, ROM1, ROR2, RP1, RP2, RP9, RPE65, RPGR, RPGRIP1L, RPS6KA3, SAG, SATB2, SC5D, SCAPER, SCN2A, SCN4A,
SEC23A, SEMA4A, SETBP1, SETD2, SETD5, SHH, SHOC2, SIK1, SIN3A, SIX3, SKI, SKIC3, SLC17A5, SLC25A22, SLC25A46, SLC26A2, SLC6A9, SLC7A14, SMARCA2, SMARCA4, SMARCB1, SMARCC2, SMC1A, SMC3, SMG9,
SMS, SNRNP200, SNX14, SOS1, SOX11, SOX4, SPATA7, STXBP1, SUFU, SUMF1, TAPT1, TBC1D20, TBC1D24, TBCK, TBX6, TCF4, TCTN1, TCTN2, TGIF1, TMEM138, TMEM216, TMEM231, TMEM237, TMEM67, TMEM70,
TMEM94, TONSL, TOPORS, TRIM8, TRIP11, TRRAP, TTC8, TUB, TUBGCP4, TUBGCP6, TULP1, TWIST2, UBE3B, UNC80, USH2A, VAC14, WDR19, WDR26, WDR35, WDR4, WNT5A, XYLT1, YWHAE, ZBTB24, ZC4H2,
ZIC2, ZNF408, ZNF423, ZNF513, ZNHIT3
